Organism: Homo sapiens
Source: ChEA3 tissue library, innate immunity
Content: genes co-expressed with the factor in samples of this tissue

Co-expressed genes (300):
FNBP1L, TCAF1, HMGN1, MAP9, CASTOR3P, ARHGAP21, MYEF2, GPRASP1, KIAA0408, MYH10, DZIP3, VANGL2, LRRC7, PAX3, TTC3, KIF21A, USP22, ABI2, ZNF711, FAM171A1, MAPK10, PPFIA2, DCLK2, CTNND2, KIF3A,
SEMA6A, NINL, ZNF532, NOVA1, MAP6, KAZN, CADPS, CASD1, PDZRN3, PTPRD, RCN2, GRIA2, FGF11, ST8SIA1, RBFOX2, IRX2, POU3F3, MAGI1, RUNX1T1, MSL1, HTATSF1, STOX2, DCLK1, GPM6B, ANK2,
ZIC1, FEZ1, SPTBN1, IGDCC4, MORN4, SORBS1, SOX11, SLAIN1, RP11-382A20.3, ARHGEF25, MCF2L, DZIP1, CDH2, KLC1, TUBB2B, KIF5A, KIF5C, GOLGA2P10, TMTC4, CASK, KIAA1549L, NMNAT2, PNMA8A, PFN2, NDRG4,
MAP2, ADGRB3, KIAA1549, SCHIP1, GRIA3, SMARCA1, DPP10, PNMA2, RP3-403A15.5, CRMP1, SNAP91, ARK2C, RFX4, AUTS2, KIF26B, SDK1, HLTF, CACHD1, NPAS3, ROBO1, DDAH1, DENND2A, NEO1, RCOR2, ZNF827,
DPYSL3, TMEM132C, FRRS1L, PIP4K2B, AFDN, SLC35F1, AGAP1, AKAP6, WNT3, PAK3, NAPB, SOX1, GRIA1, CCDC102B, CHL1, PAM, NOS1AP, CBX1, RUFY3, HNRNPDL, NAP1L3, GOLGA6L9, SCN3B, MYT1L, GRIA4,
SYT11, KCNQ2, NOVA2, WNK3, OGA, JAM2, DACH1, DLG2, EPB41L4B, SCRN1, CD24, TMEM178B, DYNC1LI2, ST8SIA2, CNN3, IL17RD, ZIC4, FIGN, SGCB, ENO2, NADK2, TRIM9, MTURN, POU3F2, DAB1,
SOX9, ZNF606, PCDHB2, ZNF536, MEX3A, MID1, CXADR, PHF21B, ELAVL2, KLHDC8A, FZD3, NLGN4X, CRB2, RAB6B, ATAD1, NREP, MBOAT2, DCX, CTNNA2, GPRASP2, ELMOD1, DBN1, RALGPS1, CLIP3, B3GALNT1,
FAT3, CPLX2, MAP1B, PDE9A, DLG5, TJP1, NRCAM, MEGF10, CEP290, ROBO2, GPM6A, PEG3, MAST1, NAP1L1, SOX4, PPP2R2B, PPFIA4, NTM, ADGRL2, EBF2, SRGAP3, OBSL1, PGAP1, ARFGEF3, CACNG8,
NCAM2, KIF3C, NUDT11, PCDHGB6, MN1, ASXL3, NFIA, CFDP1, FLRT3, RGMB, NCAN, KIFAP3, AP2B1, TUB, KIF1A, ZIC2, RAB3C, PRR36, TMEFF1, UNC13A, STK36, CSRNP3, CPE, PPP1R9A, SALL2,
CACNA2D1, RCN1, PGAP4, DPYSL5, NOL4, GNG2, MAGI3, MAGED4B, ATCAY, PCDH7, POU3F4, SV2A, SERTAD4, SCN3A, TRPC1, GAB1, GPR161, GPC2, SCN2A, EFNB3, ZNF608, TFAP2B, DLG3, LRRN1, MCC,
SHC3, SMARCC2, LRATD1, SOBP, ARMCX4, CALB2, ARL10, MPDZ, FIBIN, POU4F1, SNCAIP, TUSC3, RBFOX1, DPYSL4, LRRC4C, NRXN1, NES, NCKAP1, SEPTIN3, FAM171B, JPH4, ZIC3, TMEM35A, CNTNAP2, NAP1L2,
PAFAH1B1, ATRX, MARK1, PCDHGB7, ADCY1, CNTN1, TRIM2, TP53BP1, CNTN4, CRISPLD1, ADCYAP1, HSDL1, GNAO1, EBF3, CNR1, LRP4, YES1, WNK2, NFIB, WASF3, ID4, EGLN1, NBEA, APLP1, PPP1R3C

Transcription factor: ZNF334 (zinc finger protein 334)
